Organism: Homo sapiens
Source: MSigDB 2026.2.Hs, GO biological process

Members (53):
- XCL1 (X-C motif chemokine ligand 1)
- OTUD7B (OTU deubiquitinase 7B)
- H2BC9 (H2B clustered histone 9)
- SFTPD (surfactant protein D)
- FAU (FAU ubiquitin like and ribosomal protein S30 fusion)
- CD160 (CD160 molecule)
- GP2 (glycoprotein 2)
- LTF (lactotransferrin)
- FFAR2 (free fatty acid receptor 2)
- H2BC5 (H2B clustered histone 5)
- H2BC18 (H2B clustered histone 18)
- RNASE3 (ribonuclease A family member 3)
- H2BC26 (H2B clustered histone 26)
- IFNLR1 (interferon lambda receptor 1)
- H2BC14 (H2B clustered histone 14)
- DEFA1B (defensin alpha 1B)
- IL6R (interleukin 6 receptor)
- H2BC6 (H2B clustered histone 6)
- RNASE2 (ribonuclease A family member 2)
- IFNL2 (interferon lambda 2)
- RPL39 (ribosomal protein L39)
- IL40 (interleukin 40)
- APOA4 (apolipoprotein A4)
- ZBTB16 (zinc finger and BTB domain containing 16)
- RAB17 (RAB17, member RAS oncogene family)
- H2BC21 (H2B clustered histone 21)
- CR1 (complement C3b/C4b receptor 1 (Knops blood group))
- RORC (RAR related orphan receptor C)
- CLDN2 (claudin 2)
- H2BC3 (H2B clustered histone 3)
- FFAR3 (free fatty acid receptor 3)
- H2BC17 (H2B clustered histone 17)
- H2BC12 (H2B clustered histone 12)
- CAMP (cathelicidin antimicrobial peptide)
- H2BC7 (H2B clustered histone 7)
- H2BC15 (H2B clustered histone 15)
- H2BC13 (H2B clustered histone 13)
- PIGR (polymeric immunoglobulin receptor)
- H2BC19P (H2B clustered histone 19, pseudogene)
- ZBTB46 (zinc finger and BTB domain containing 46)
- PRDM16 (PR/SET domain 16)
- PLA2G1B (phospholipase A2 group IB)
- DEFA3 (defensin alpha 3)
- H2BC10 (H2B clustered histone 10)
- H2BC11 (H2B clustered histone 11)
- H2BC4 (H2B clustered histone 4)
- DEFB1 (defensin beta 1)
- DEFA1 (defensin alpha 1)
- NOS2 (nitric oxide synthase 2)
- IL6 (interleukin 6)
- BPIFB1 (BPI fold containing family B member 1)
- H2BC8 (H2B clustered histone 8)
- H2BC12L (H2B clustered histone 12 like)

Set: GOBP_ORGAN_OR_TISSUE_SPECIFIC_IMMUNE_RESPONSE
organ or tissue specific immune response
Exact source: GO:0002251
